mir569
Homo sapiens, Harmonizome dataset GeneRIF Biological Term Annotations

microRNA 569. microRNAs (miRNAs) are short (20-24 nt) non-coding RNAs that are involved in post-transcriptional regulation of gene expression in multicellular organisms by affecting both the stability and translation of mRNAs. miRNAs are transcribed by RNA polymerase II as part of capped and polyadenylated primary transcripts (pri-miRNAs) that can be either protein-coding or non-coding. The primary transcript is cleaved by the Drosha ribonuclease III enzyme to produce an approximately 70-nt stem-loop precursor miRNA (pre-miRNA), which is further cleaved by the cytoplasmic Dicer ribonuclease to generate the mature miRNA and antisense miRNA star (miRNA*) products. The mature miRNA is incorporated into a RNA-induced silencing complex (RISC), which recognizes target mRNAs through imperfect base pairing with the miRNA and most commonly results in translational inhibition or destabilization of the target mRNA. The RefSeq represents the predicted microRNA stem-loop. [provided by RefSeq, Sep 2009] (NCBI Entrez Gene Database, 693154)

Set type: biological term
Association: gene-biological term associations from literature-supported statements describing functions of genes
Measurement: association by literature curation

Genes (2):
- MIR569 (microRNA 569)
- TP53INP1 (tumor protein p53 inducible nuclear protein 1)
